Compound: Doxercalciferol
Species: Homo sapiens
Database: DSigDB
Evidence: approved drug, PubChem bioassay activity

Targets (2):
- AR (androgen receptor): AR Potency (uM) 26.6032 uM
- VDR (vitamin D receptor)
